Organism: Homo sapiens
Source: xCell

Signature 1 from BLUEPRINT (96):
- SNX5 (sorting nexin 5)
- SLC31A1 (solute carrier family 31 member 1)
- KCNJ5 (potassium inwardly rectifying channel subfamily J member 5)
- PICK1 (protein interacting with PRKCA 1)
- LAIR1 (leukocyte associated immunoglobulin like receptor 1)
- HS3ST2 (heparan sulfate-glucosamine 3-sulfotransferase 2)
- PABPC4 (poly(A) binding protein cytoplasmic 4)
- IFNAR1 (interferon alpha and beta receptor subunit 1)
- GGA1 (golgi associated, gamma adaptin ear containing, ARF binding protein 1)
- RIN2 (Ras and Rab interactor 2)
- CLCN7 (Cl-/H+ antiporter 7)
- ACSM5 (acyl-CoA synthetase medium chain family member 5)
- ACP2 (acid phosphatase 2, lysosomal)
- LAMP1 (lysosome associated membrane protein 1)
- MYO9B (myosin IXB)
- IARS2 (isoleucyl-tRNA synthetase 2, mitochondrial)
- CANX (calnexin)
- LILRB4 (leukocyte immunoglobulin like receptor B4)
- P2RX7 (purinergic receptor P2X 7)
- ATP2A2 (ATPase sarcoplasmic/endoplasmic reticulum Ca2+ transporting 2)
- PLEKHM2 (pleckstrin homology and RUN domain containing M2)
- HEXB (hexosaminidase subunit beta)
- SLC38A7 (solute carrier family 38 member 7)
- HADHB (hydroxyacyl-CoA dehydrogenase trifunctional multienzyme complex subunit beta)
- VPS35 (VPS35 retromer complex component)
- FTL (ferritin light chain)
- UNC50 (unc-50 inner nuclear membrane RNA binding protein)
- VPS53 (VPS53 subunit of GARP complex)
- SDCBP (syndecan binding protein)
- SDS (serine dehydratase)
- SNX1 (sorting nexin 1)
- STX18 (syntaxin 18)
- SCAMP2 (secretory carrier membrane protein 2)
- DNASE2B (deoxyribonuclease 2 beta)
- POGK (pogo transposable element derived with KRAB domain)
- SLAMF8 (SLAM family member 8)
- TBC1D9B (TBC1 domain family member 9B)
- CERT1 (ceramide transporter 1)
- MS4A4A (membrane spanning 4-domains A4A)
- TFEC (transcription factor EC)
- ATP6V1C1 (ATPase H+ transporting V1 subunit C1)
- NOP10 (NOP10 ribonucleoprotein)
- SLC25A24 (solute carrier family 25 member 24)
- ADCY3 (adenylate cyclase 3)
- ARSB (arylsulfatase B)
- FKBP15 (FKBP prolyl isomerase family member 15)
- ABCD1 (ATP binding cassette subfamily D member 1)
- SLC39A1 (solute carrier family 39 member 1)
- NCKAP1L (NCK associated protein 1 like)
- CCDC88A (coiled-coil and HOOK domain protein 88A)
- TMEM70 (transmembrane protein 70)
- ALK (ALK receptor tyrosine kinase)
- SNX2 (sorting nexin 2)
- UBXN6 (UBX domain protein 6)
- SPG21 (SPG21 abhydrolase domain containing, maspardin)
- SLC66A1 (solute carrier family 66 member 1)
- BTBD1 (BTB domain containing 1)
- GLB1 (galactosidase beta 1)
- MSR1 (macrophage scavenger receptor 1)
- CD63 (CD63 molecule)
- OS9 (OS9 endoplasmic reticulum lectin)
- CD81 (CD81 molecule)
- MARCO (macrophage receptor with collagenous structure)
- VPS35L (VPS35 endosomal protein sorting factor like)
- HEXA (hexosaminidase subunit alpha)
- ADAMDEC1 (ADAM like decysin 1)
- STX4 (syntaxin 4)
- TPP1 (tripeptidyl peptidase 1)
- ARMH3 (armadillo like helical domain containing 3)
- ARHGEF11 (Rho guanine nucleotide exchange factor 11)
- COMMD9 (COMM domain containing 9)
- FDX1 (ferredoxin 1)
- AGGF1 (angiogenic factor with G-patch and FHA domains 1)
- ITGAX (integrin subunit alpha X)
- MTMR14 (myotubularin related protein 14)
- HSPH1 (heat shock protein family H (Hsp110) member 1)
- HPS1 (HPS1 biogenesis of lysosomal organelles complex 3 subunit 1)
- CDS2 (CDP-diacylglycerol synthase 2)
- TSPO (translocator protein)
- ATP6V0A1 (ATPase H+ transporting V0 subunit a1)
- EXOC1 (exocyst complex component 1)
- CYFIP1 (cytoplasmic FMR1 interacting protein 1)
- VSIG4 (V-set and immunoglobulin domain containing 4)
- GORASP1 (golgi reassembly stacking protein 1)
- LONRF3 (LON peptidase N-terminal domain and ring finger 3)
- ATP6V0D1 (ATPase H+ transporting V0 subunit d1)
- HAMP (hepcidin antimicrobial peptide)
- WDFY3 (WD repeat and FYVE domain containing 3)
- ANKFY1 (ankyrin repeat and FYVE domain containing 1)
- SMG5 (SMG5 nonsense mediated mRNA decay factor)
- FGR (FGR proto-oncogene, Src family tyrosine kinase)
- GABARAP (GABA type A receptor-associated protein)
- PDCD6IP (programmed cell death 6 interacting protein)
- CAMP (cathelicidin antimicrobial peptide)
- TMEM184C (transmembrane protein 184C)
- ZC3H3 (zinc finger CCCH-type containing 3)

Signature 2 from BLUEPRINT (10):
- HEXA (hexosaminidase subunit alpha)
- HEXB (hexosaminidase subunit beta)
- TMEM70 (transmembrane protein 70)
- FKBP15 (FKBP prolyl isomerase family member 15)
- FGR (FGR proto-oncogene, Src family tyrosine kinase)
- GLB1 (galactosidase beta 1)
- HS3ST2 (heparan sulfate-glucosamine 3-sulfotransferase 2)
- SLC66A1 (solute carrier family 66 member 1)
- CLCN7 (Cl-/H+ antiporter 7)
- SLC38A7 (solute carrier family 38 member 7)

Signature 3 from BLUEPRINT (38):
ACP2, ALK, ARSB, ATP6V0A1, ATP6V0D1, CD63, CERT1, CLCN7, COMMD9, CYFIP1, FGR, FKBP15, GLB1, HADHB, HAMP, HEXA, HEXB, HS3ST2, IFNAR1, KCNJ5, LONRF3, MARCO, MS4A4A, MYO9B, NCKAP1L,
P2RX7, PDCD6IP, PLEKHM2, SDCBP, SLC31A1, SLC38A7, SLC39A1, SLC66A1, SMG5, STX18, TMEM70, TPP1, VPS53

Signature 1 from HPCA (75):
- MFN1 (mitofusin 1)
- TREM2 (triggering receptor expressed on myeloid cells 2)
- SNX3 (sorting nexin 3)
- MSR1 (macrophage scavenger receptor 1)
- BAIAP2 (BAR/IMD domain containing adaptor protein 2)
- FH (fumarate hydratase)
- ANXA11 (annexin A11)
- ADRA2B (adrenoceptor alpha 2B)
- KCTD5 (potassium channel tetramerization domain containing 5)
- PEX19 (peroxisomal biogenesis factor 19)
- SNX1 (sorting nexin 1)
- ELK1 (ETS transcription factor ELK1)
- WASHC5 (WASH complex subunit 5)
- EFR3A (EFR3 homolog A)
- IARS2 (isoleucyl-tRNA synthetase 2, mitochondrial)
- TNFSF14 (TNF superfamily member 14)
- SLC6A7 (solute carrier family 6 member 7)
- TMED5 (transmembrane p24 trafficking protein 5)
- NDUFB1 (NADH:ubiquinone oxidoreductase subunit B1)
- SLC25A46 (solute carrier family 25 member 46)
- HEXB (hexosaminidase subunit beta)
- UGP2 (UDP-glucose pyrophosphorylase 2)
- AGGF1 (angiogenic factor with G-patch and FHA domains 1)
- CCDC85C (coiled-coil domain containing 85C)
- ZCCHC4 (zinc finger CCHC-type containing 4)
- AKR7A2 (aldo-keto reductase family 7 member A2)
- ZNF219 (zinc finger protein 219)
- CARD14 (caspase recruitment domain family member 14)
- ANGPT4 (angiopoietin 4)
- S100A6 (S100 calcium binding protein A6)
- NAGPA (N-acetylglucosamine-1-phosphodiester alpha-N-acetylglucosaminidase)
- NCAPH (non-SMC condensin I complex subunit H)
- FKBP15 (FKBP prolyl isomerase family member 15)
- MYO15A (myosin XVA)
- CCDC88A (coiled-coil and HOOK domain protein 88A)
- VTI1B (vesicle transport through interaction with t-SNAREs 1B)
- CEPT1 (choline/ethanolamine phosphotransferase 1)
- POGK (pogo transposable element derived with KRAB domain)
- NFS1 (NFS1 cysteine desulfurase)
- UCP3 (uncoupling protein 3)
- NPR1 (natriuretic peptide receptor 1)
- MS4A4A (membrane spanning 4-domains A4A)
- BCAP31 (B cell receptor associated protein 31)
- KCNJ1 (potassium inwardly rectifying channel subfamily J member 1)
- ALG9 (ALG9 alpha-1,2-mannosyltransferase)
- SLC66A1 (solute carrier family 66 member 1)
- KCNK13 (potassium two pore domain channel subfamily K member 13)
- SLC9A6 (solute carrier family 9 member A6)
- SNAPC2 (small nuclear RNA activating complex polypeptide 2)
- MMP19 (matrix metallopeptidase 19)
- USF2 (upstream transcription factor 2, c-fos interacting)
- IPPK (inositol-pentakisphosphate 2-kinase)
- ARFGEF2 (ARF guanine nucleotide exchange factor 2)
- HSPH1 (heat shock protein family H (Hsp110) member 1)
- OSBPL11 (oxysterol binding protein like 11)
- ATP6V1D (ATPase H+ transporting V1 subunit D)
- LAMP1 (lysosome associated membrane protein 1)
- AQP8 (aquaporin 8)
- GSTO1 (glutathione S-transferase omega 1)
- LILRA2 (leukocyte immunoglobulin like receptor A2)
- DHX57 (DExH-box helicase 57)
- AP1B1 (adaptor related protein complex 1 subunit beta 1)
- TAF10 (TATA-box binding protein associated factor 10)
- TMEM9B (TMEM9 domain family member B)
- XPNPEP2 (X-prolyl aminopeptidase 2)
- FLT1 (fms related receptor tyrosine kinase 1)
- CD52 (CD52 molecule)
- HS3ST2 (heparan sulfate-glucosamine 3-sulfotransferase 2)
- PDE1B (phosphodiesterase 1B)
- SLC6A12 (solute carrier family 6 member 12)
- ALDH9A1 (aldehyde dehydrogenase 9 family member A1)
- GPD1 (glycerol-3-phosphate dehydrogenase 1)
- MYOZ1 (myozenin 1)
- NCKAP1L (NCK associated protein 1 like)
- MRM1 (mitochondrial rRNA methyltransferase 1)

Signature 2 from HPCA (15):
ADRA2B, DNASE1L3, DNASE2B, FDX1, GPD1, GUCA1A, HS3ST2, KCNJ1, MS4A4A, MSR1, MYOZ1, PDE1B, SDS, TREM2, UCP3

Signature 3 from HPCA (8):
ADRA2B CD52 GPD1 HS3ST2 MSR1 MYO15A NPR1 UCP3

Cell type: Macrophages M2
